Organism: Homo sapiens
Source: Enrichr library Rummagene transcription factors
Set type: gene sets mined from supplementary tables of open-access papers
Resource: https://rummagene.com/

Genes (105):
- NF1 (neurofibromin 1)
- NFE2L2 (NFE2 like bZIP transcription factor 2)
- TSC1 (TSC complex subunit 1)
- AURKB (aurora kinase B)
- SPOP (speckle type BTB/POZ protein)
- HDAC1 (histone deacetylase 1)
- ELN (elastin)
- FAT4 (FAT atypical cadherin 4)
- MLH1 (mutL homolog 1)
- EPCAM (epithelial cell adhesion molecule)
- SCUBE2 (signal peptide, CUB domain and EGF like domain containing 2)
- PKD1L2 (polycystin 1 like 2 (gene/pseudogene))
- CRLF2 (cytokine receptor like factor 2)
- RGS3 (regulator of G protein signaling 3)
- CASQ2 (calsequestrin 2)
- CYP2C19 (cytochrome P450 family 2 subfamily C member 19)
- BLM (BLM RecQ like helicase)
- FANCC (FA complementation group C)
- PHF6 (PHD finger protein 6)
- RAD21 (RAD21 cohesin complex component)
- MAGOH (mago homolog, exon junction complex subunit)
- CHEK2 (checkpoint kinase 2)
- IKZF3 (IKAROS family zinc finger 3)
- CD74 (CD74 molecule)
- GATA2 (GATA binding protein 2)
- POT1 (protection of telomeres 1)
- CSNK2A3 (casein kinase 2 alpha 3)
- KRTAP5-2 (keratin associated protein 5-2)
- CYP2C9 (cytochrome P450 family 2 subfamily C member 9)
- TLX3 (T cell leukemia homeobox 3)
- TRERF1 (transcriptional regulating factor 1)
- CNTNAP5 (contactin associated protein family member 5)
- RINT1 (RAD50 interactor 1)
- MYB (MYB proto-oncogene, transcription factor)
- CBFB (core-binding factor subunit beta)
- TAF1 (TATA-box binding protein associated factor 1)
- TGFBR1 (transforming growth factor beta receptor 1)
- ERCC3 (ERCC excision repair 3, TFIIH core complex helicase subunit)
- H1-2 (H1.2 linker histone, cluster member)
- KDM5C (lysine demethylase 5C)
- SF3A1 (splicing factor 3a subunit 1)
- ZFP36L2 (ZFP36 like 2 zinc finger CCCH-type)
- TTL (tubulin tyrosine ligase)
- DOCK7 (dedicator of cytokinesis 7)
- IFNGR1 (interferon gamma receptor 1)
- CLCC1 (chloride channel CLIC like 1)
- ARID4B (AT-rich interaction domain 4B)
- RAD51C (RAD51 paralog C)
- H2BC13 (H2B clustered histone 13)
- NCAM2 (neural cell adhesion molecule 2)
- CSNK2A1 (casein kinase 2 alpha 1)
- POLQ (DNA polymerase theta)
- KRTAP5-7 (keratin associated protein 5-7)
- TCF3 (transcription factor 3)
- KRTAP5-5 (keratin associated protein 5-5)
- NR4A2 (nuclear receptor subfamily 4 group A member 2)
- DHX9 (DExH-box helicase 9)
- PTPRD (protein tyrosine phosphatase receptor type D)
- MAP3K1 (mitogen-activated protein kinase kinase kinase 1)
- ATP11B (ATPase phospholipid transporting 11B (putative))
- STAG1 (STAG1 cohesin complex component)
- UBR5 (ubiquitin protein ligase E3 component n-recognin 5)
- KRTAP5-10 (keratin associated protein 5-10)
- DAXX (death domain associated protein)
- PRDM1 (PR/SET domain 1)
- FKBP5 (FKBP prolyl isomerase 5)
- INPPL1 (inositol polyphosphate phosphatase like 1)
- BCL3 (BCL3 transcription coactivator)
- ACTB (actin beta)
- SDHD (succinate dehydrogenase complex subunit D)
- FGFR1 (fibroblast growth factor receptor 1)
- EGR3 (early growth response 3)
- P4HB (prolyl 4-hydroxylase subunit beta)
- NTRK1 (neurotrophic receptor tyrosine kinase 1)
- AFF3 (ALF transcription elongation factor 3)
- KCNJ5 (potassium inwardly rectifying channel subfamily J member 5)
- SMO (smoothened, frizzled class receptor)
- SMC1B (structural maintenance of chromosomes 1B)
- MSH6 (mutS homolog 6)
- GUSB (glucuronidase beta)
- CHD3 (chromodomain helicase DNA binding protein 3)
- GNA13 (G protein subunit alpha 13)
- MN1 (MN1 proto-oncogene, transcriptional regulator)
- PAX7 (paired box 7)
- FOXQ1 (forkhead box Q1)
- SLC34A2 (solute carrier family 34 member 2)
- FOXL2 (forkhead box L2)
- TCF7L2 (transcription factor 7 like 2)
- WASF3 (WASP family member 3)
- OGDH (oxoglutarate dehydrogenase)
- MGA (MAX dimerization protein MGA)
- LRP4 (LDL receptor related protein 4)
- HOXA9 (homeobox A9)
- F8 (coagulation factor VIII)
- WWP1 (WW domain containing E3 ubiquitin protein ligase 1)
- TAF1L (TATA-box binding protein associated factor 1 like)
- BRD2 (bromodomain containing 2)
- CDK4 (cyclin dependent kinase 4)
- SLC1A2 (solute carrier family 1 member 2)
- CYP2C18 (cytochrome P450 family 2 subfamily C member 18)
- PDGFB (platelet derived growth factor subunit B)
- EPS15 (epidermal growth factor receptor pathway substrate 15)
- CILK1 (ciliogenesis associated kinase 1)
- CD22 (CD22 molecule)
- RPL22 (ribosomal protein L22)

Gene list: PMC8296534-12885 2021 8309 MOESM1 ESM.docx-0-AR AR
Study: PMC8296534
